diacylglycerol lipase activity
Mus musculus, Gene Ontology annotations

Catalysis of the reaction: a diacylglycerol + H2O = a fatty acid + a monoacylglycerol + H+.

Identifier: GO:0120516
Parent terms: is a lipase activity
Aspect: molecular function
Evidence codes: EXP inferred from experiment; IBA biological aspect of ancestor; IDA direct assay; IEA electronic annotation; ISO sequence orthology; ISS sequence or structural similarity

Genes annotated directly (4):
- Aadac (arylacetamide deacetylase): enables, IDA PMID:19654421; IBA; IEA
- Abhd2 (abhydrolase domain containing 2): enables, ISS; IEA; ISO
- Ddhd2 (DDHD domain containing 2): enables, EXP PMID:25267624; EXP PMID:37832604; IEA
- Lipe (lipase E, hormone sensitive type): enables, EXP PMID:20625037; IDA PMID:23066022; IDA (part of triglyceride catabolic process) PMID:23066022; ISO; 1 more

Genes annotated directly: enables, IEA (8):
- Abhd11 (abhydrolase domain containing 11)
- Dagla (diacylglycerol lipase, alpha)
- Daglb (diacylglycerol lipase, beta)
- Lipa (lipase A, lysosomal acid type)
- Lipc (lipase C, hepatic type)
- Plb1 (phospholipase B1)
- Pnlip (pancreatic lipase)
- Pnliprp2 (pancreatic lipase-related protein 2)
